Organism: Nakaseomyces glabratus CBS 138
Source: Gene Ontology annotations
Aspect: biological process
Evidence codes: IEA electronic annotation

Genes annotated directly (2):
- FRE6: acts upstream of or within, IEA
- FTR1 (high-affinity iron permease FTR1): acts upstream of or within, IEA

GO term: reductive iron assimilation
A process in which iron is solubilized by reduction from Fe3+ to Fe2+ via a cell surface reductase and subsequent transport of the iron across the membrane by iron uptake proteins.
Identifier: GO:0033215
Synonyms: iron assimilation by reduction and transport
Parent terms: is a iron ion import across plasma membrane
